Organism: Homo sapiens
Source: Enrichr library Orphanet Augmented 2021
Set type: genes associated with a disease
Resource: http://www.orphadata.org/

Genes (101):
TMX3, ATF2, AGGF1, TASOR, CREB1, WAPL, RAB3GAP2, SUZ12, TNKS2, NUP58, SOCS4, FANCM, BMP2K, LYSMD3, SPAST, BMI1, SHOC2, PHTF2, ZNF148, DPP8, LIN54, UBA6, AKAP11, SMC5, ZNF41,
ZNF644, CAPN7, SMARCAD1, CTDSPL2, TAF2, EEA1, ATP7A, RNF6, TOP2B, FNDC3A, WDR36, PBRM1, ZNF92, ACAP2, SLC25A46, WASHC4, PIBF1, CHUK, GNA13, LCORL, CUL5, POT1, POLK, MTMR6, TENT2,
MANEA, SLC10A7, UHMK1, MOB1B, TCF12, RECQL, BNIP2, ZNF654, NEDD1, FAM91A1, SAMTOR, STAG1, LATS1, ALG10, EDEM3, FOXN2, ERBIN, GABPA, PIKFYVE, KIF5B, OBI1, ACTR2, AP3B1, PHF6, SCYL2,
AP4E1, ZBTB33, CUL2, TBK1, DNAJC13, DCK, UBR1, NBN, PIK3CA, LIG4, PIGN, PDS5A, ROCK1, EXOC5, GTF2A1, RP2, CBFB, TRIP12, ATP11B, LTN1, CDC73, OSBPL8, KPNA3, RB1, NEK7,
SENP1

Gene set: Monosomy 13q14 ORPHA:1587
